Organism: Mus musculus
Source: miEAA, miRTarBase mature

microRNAs (4):
mmu-miR-466q mmu-miR-329-3p mmu-miR-362-3p mmu-miR-25-3p

microRNA set: Wwp2
